Gene list: HP_FIFTH_FINGER_SYMPHALANGISM
Species: Homo sapiens
Database: MSigDB 2026.2.Hs, Human Phenotype Ontology
Description: Fifth finger symphalangism. Congenital bony fusion of two adjacent phalanges of the fifth finger. [https://orcid.org/0000-0002-0736-9199]
Exact source: HP:0004218

Members (5):
BHLHA9, GDF5, NOG, ROR2, TFAP2B
